Gene set: PMC4729482-pone.0146505.s004.xlsx-Sheet1-AR Associated Genes Identified In ccRCC Not pRCC AR
Species: Homo sapiens
Database: Enrichr library Rummagene transcription factors
Study: PMC4729482
Set type: gene sets mined from supplementary tables of open-access papers
Resource: https://rummagene.com/

Genes (73):
A1CF ADAM22 ANAPC1 APC ARHGAP35 ARHGEF12 AUP1 BIRC6 BRWD3 CLCN3 CUBN DDI2 DENND5B DGUOK DMXL1 DNAJC22 DRAP1 DYNC2H1 EIF4EBP2 ETV3 EXOC6B FAT4 FRMD3 GOLIM4 HEATR5B
HIPK2 IL6ST IREB2 KDM5A KLHDC10 KMT2C LMBRD2 MAPK8 MAST4 MTM1 NBR1 NOL12 NPR3 NSD1 PANK3 PCYOX1 PIAS1 RAB4B RNF213 SAMD8 SAP30L SCNM1 SKIC3 SLC30A1 SLC67A2
SMCR8 SNRNP200 SNX30 SOCS7 SPATA6 SPG11 SS18L2 SYDE2 TANGO6 TGOLN2 TMEM11 TOR1AIP2 TUBGCP4 UBR2 UHMK1 USP12 USP8 XYLB YIPF6 ZFYVE9 ZNF704 ZXDA ZXDB
